microRNA set: establishment of spindle localization (GO:0051293)
Species: Mus musculus
Database: miEAA, GO Annotations indirect mature

microRNAs (14):
mmu-miR-339-5p, mmu-miR-804, mmu-miR-1199-5p, mmu-miR-5135, mmu-miR-1195, mmu-miR-706, mmu-miR-10b-5p, mmu-miR-10a-5p, mmu-miR-9-5p, mmu-miR-5099, mmu-miR-1934-5p, mmu-miR-3089-5p, mmu-miR-541-5p, mmu-miR-876-5p
